Organism: Homo sapiens
Source: Harmonizome dataset ENCODE Transcription Factor Binding Site Profiles (part 1 of 2)
Set type: transcription factor binding site profile
Association: gene-transcription factor binding site profile associations by binding of transcription factor near transcription start site of gene in cell line
Measurement: transcription factor DNA-binding by ChIP-seq

Genes (4760):
GRM5 RPS10-NUDT3 ZNF770 BDNF RFX1 OSR2 RPS5 PYM1 RPS14 ABCB6 LOC145783 MIR3610 CLASP1 IRF2BP2 SNAP25 GMCL1 MIB2 SFT2D2 TTC1 NDUFAF6 ZNF740 NOP2 BSX KRT8 WDR47
RNF222 TRIM35 TIMM50 LOC100129046 ZNF174 SPAG9 RAB33B TKT ARPC4-TTLL3 TMEM203 PPM1L FAM107A WDR31 SOCS7 GIPC1 MERTK NHSL1 OAS3 RBM7 TRIM67 TNC ZNF397 CBLL1 PMS2P1 TTC32
LRRC41 LSM5 ZKSCAN4 RBMXL1 IRX1 HHATL SRPK1 ACBD3 SP3 TMEM128 MRPL44 MIR3170 ZNF664 LY6K NUDT5 SELENOH FANCD2 SNORD12B SETD6 TSR3 PLBD2 MCL1 EFNA5 PCYT1A SNORD32A
EXOSC1 SEC23A SIGLEC15 B4GALNT4 ANKS1A MEX3B RNFT1 MATR3 PPID MAP3K6 NME1 PLEKHF1 SLITRK1 H4C3 DISC1 CRB2 ZNF460 DAB2 MRPL14 POLR1C CORO6 PEAR1 C18ORF21 DMWD KHDC4
FN3KRP PDCD11 UPP1 AIDA MAPK1IP1L TSR1 MIR1247 G3BP1 UQCC2 TMEM101 BMS1P4 COX15 RPL7 ASB13 BPHL CEBPE PIGF SLC7A6OS EME2 MTHFD2L HMGN2 EDEM1 BRCA1 PMVK ZNF18
RACK1 B3GNT1 TRIP4 CANT1 PRPF31 PCDHA10 SNORA26 EMC9 GATAD2B DDB1 NLE1 LMF1 FIGNL2 CRLF3 RABGAP1 ZNF827 IMPA1 CD276 SNORA21 ACAD8 WDR17 IPO13 ENAH YWHAZ LIAS
BEX2 ANKFY1 LOC400548 CDC42 TARS3 SGO2 TBCC MIR4462 MIR1253 LZTS2 VPS13C TXNDC15 NOP16 CLP1 ERRFI1 RBM34 SNORA48 ATP6V0E2 EXD1 SERTAD3 CCT3 NIT1 RPLP2 FCGR2A RNF113A
ATOSB LRRC4C NPPB H3-3B LINC02880 SF3B4 MIR3912 NOSIP GLCCI1 SDHC ANO6 TLR6 MIR4258 COX5A KMT5B CSNK1G3 H2AZ1 EEFSEC ATG12 TMEM179B TARDBP CMC1 EXOC8 BPTF STMN2
H4C11 DNTTIP2 SMC1A NHS COMMD10 GTF3C3 BOD1L1 YTHDC2 POLR2C C11ORF48 MRPL13 HDHD2 SFT2D1 ARRB1 SPAST NME2 RBM4B MAP1S POLDIP3 PRADC1 GATA3 MTFR1L C21orf58 EP400 KAT6A
AP4B1 KDSR NDUFB9 CCND2 XPR1 PPARGC1A SZRD1 CUL2 NDUFB2 SOX8 DPP9 CDC42EP2 PEMT GTF2A1 HADHA LBX2 PIERCE1 DNAJC11 ZMYM1 MIR4733 SERTAD2 COPS7A CEP44 OGFOD3 U2AF1
CCT2 POLR1H STRIP2 MRPS10 SYT6 CDC14A LOC643770 LMTK2 ERLIN2 USP40 KIAA1549L GUSBP4 CORT INSYN1 ANTXR2 CCDC124 REPIN1 HNRNPA2B1 PRPSAP1 PLEKHH3 SPRED1 NANS MAP3K7 SLC52A2 THOC1
PPA2 RPL19 ZSCAN32 NDUFB6 EDN1 PTEN RPRD1B TMEM183BP DUSP12 P2RX6 RTTN S100A13 IST1 DAZAP2 SHISA3 TRIB2 ATXN2L COX6C COASY ZFP64 LRSAM1 CELF3 COQ6 TMPO GAD2
NBEA GATD1 CRTC1 RLIG1 RCOR3 IMP3 PAQR3 TEFM SYT4 CREM MYO19 MRPL3 RDH10 SNHG7 DDX39A AVPR2 ZNF521 PPP3CC UBE4A KMT2C TMEM256-PLSCR3 BUD13 UBFD1 ABCA3 G3BP2
YKT6 ZNF467 MTRFR PLXNB2 LOX RAB3C SNORA6 BLOC1S6 ATRN ZNF598 FUBP1 ARIH1 SNORD88B NOC4L USP48 ISL2 VTRNA1-1 SPATA17 JKAMP DPAGT1 BARHL1 XKR8 NUP160 CRADD SGSM2
NT5DC3 PPP4R3A VMO1 HUS1 WNK1 ATIC DNAJC2 IMP4 NME3 SH3TC2 C19orf44 SEPSECS THAP6 TSEN2 COQ9 TSG101 XPO1 ALDH2 ATP5PD CEACAM5 CNPY4 UMPS ALYREF MIR632 PDE6D
DEPDC4 SPTY2D1 KLF10 DPY19L4 RASA3 MAP2K2 PUS10 RAD1 SCARNA2 MRPS34 PCDHA7 PARP1 FAM91A1 STMN3 ZNF197 CUL9 HARS2 RNF149 STX16 ADGRL2 RPLP1 ZNF826P ZBTB10 H2AC13 TCERG1
MAPK6 LDLR PEX19 RBM28 TM2D1 LTAP1 RPL27 CNOT4 LOC100289230 HS3ST2 LUC7L KPNA2 SLC8A2 KRTAP4-9 AATF STAT4 CREB3L1 OTOP3 OSTM1 TMEM138 RPL28 PCSK4 PRRT2 HNRNPU MCEE
MAT2B ZNF22-AS1 PDZD8 EIF4EBP1 SLAIN2 RIC8A FSIP1 MRPL35 FIGN MIR4738 SPIRE2 PSMA2 RPS23 MYLIP FER MIR23A ZFP30 OR4X2 UTP6 ZNF79 ZNF22 FKBP3 MEGF8 SNHG12 MANEAL
CCDC107 GARS1 OXSM ALG8 MYC REEP5 P4HA1 SNORD34 ZC3H3 LOC100288842 PTGS2 PPP2R3B GRIN2A HIGD2A EGF VPS72 AFMID ZNF680 NOTCH2NLA VWC2L SAMD4B MRPL21 MDH2 PPIL1 RGS5
RRP15 AARS1 OIP5-AS1 TRMT112 EIF4A1 H1-10 SNHG4 NUDT9 TTC17 UQCRH HOMEZ PTS ING4 PUS3 PRMT7 STAG1 STARD3NL H2BC17 OGFOD2 PUM3 CDC123 FAT1 BSG ZKSCAN1 ELAVL2
STT3B VSTM2A TXNDC11 SNORD48 SIRT3 CIDECP1 PRKN SERPINA10 H3-3A CATIP S1PR5 MANBAL YWHAH-AS1 LHFPL4 MARVELD1 FAAP100 FAM216A MID1 YTHDF3 ADIRF NRSN2 RPL4 HMGXB4 ORC4 TCTA
ONECUT2 LOC285074 METTL21A TRIQK HMGA2 RNF41 SNORA3A ELOVL2 CACNG2 SCGN HIPK3 ASPH SYF2 ALG5 MBD5 UBE2J1 OTUD3 SMC4 UBE2D2 PANX1 SON EIF4B ACVRL1 PECR BHLHA9
RHOA ERP29 PTPRR UBC SERP1 TBL1X ACYP2 MARCHF4 PMF1-BGLAP COX7A2 MAGI2 MACO1 RYBP NDUFAF7 SETD4 ZNF385D MIR3153 METTL25 LATS1 LOC100272217 TOB1 NEBL MTHFD2 RPS9 ISY1
SCAF11 RPTOR EEF1B2 COQ5 MKRN2 SF1 TRMT5 NUP54 ZNF326 ENO3 B3GAT3 ATP5MC2 GGPS1 PPA1 UBTD2 GEN1 COPE CIMIP5 VPS25 SEMA3E LOC389247 MIR3529 GPAT4 WASL NEAT1
PBLD RARA BRF2 MIR4519 NKIRAS2 CRH RWDD2B POLR3G MRM1 GSX1 USP1 SNORD36B PKN2 TRIM4 DDX20 SAP18 GALNT9 TRAPPC6B UROS CLTA TDRD10 POLR2L FLJ13224 H4C2 SOWAHC
H2AC11 MIR181A2HG EML3 KRT18 NOP14-AS1 SNHG6 FBXO22 GPS2 PKNOX2 TM9SF3 PDGFC ZNHIT6 SECISBP2L ACY1 FAM24A ISCA1 EARS2 CAMKV WDR12 GPATCH1 NAT10 TUBGCP4 ATP6V1D ATP6V1G2 HEXIM1
TOP1P2 PIGU CENPF YBEY AP5S1 CDK11B NID1 NOP10 RAB39A PNRC2 LRFN4 EMP1 XRCC5 ZNF441 MGP TANC1 BAZ1A FANCA EIF4EBP3 SLC13A2 KPNB1 CIMIP2B ALPL ZC3H7B CGGBP1
MORF4L1 DUSP1 BCL9 SLC35A1 API5 INCENP GNB1L CEP112 ERVK13-1 RPS27 H3C10 COQ3 MIR212 URB1-DT SIX5 CCT8 UIMC1 PCDHA12 ZNF425 SLC39A6 SAMSN1 USP32 ROBO4 LRRC47 MOSMO
MIR2682 ZNF524 MIR4690 PEX13 GNAI3 RABEP1 NUP43 PRCC FSTL4 CA10 PEX6 RP9 ATF5 GGA3 SLFN5 SCAMP1 MARCHF11 P2RX5 SCD LIPA NACC1 UNC13A ACVR1C TRMT10A LOC81691
NFYB SLC19A1 TSSC4 NOL3 ARFIP1 TWIST2 RASSF5 MDM4 FBXO42 ZBED8L LARS1 SMYD3 BCL2L13 RPS11 CMTR2 CSNK1A1 MTHFD1L LOC284648 MIR1915HG AP3S2 PRDM8 JAK2 ZNF696 CBLB EZR
DPM1 SERF2-C15ORF63 RASAL2 XPOT C3orf38 EEF1A1 ACOT13 BRSK2 HES1 ALG12 KCTD7 KARS1 CCDC47 IKBIP YARS2 PCDH9 NEK7 BLZF1 RRP8 SENP1 PSMC6 DNAJC9 LOC100506804 SNORD45C NCAPD2
KIF5B PRECSIT GPBP1 CREB1 SNORD16 CCDC8 TMEM121B ABCC8 SLC67A1 DNMT1 PPP1CC RPL10 STX6 SERPINH1 VSTM2L CFAP298 ATXN7L2 RPAP1 BAHCC1 CTPS1 HROB TMEM208 QPCTL CEMIP OAS1
TMEM259 GALNT13 TIGD1 PPP2CB PKIB SNORD50A KCNQ1OT1 KMT2E CNPY3 PCDH8 MTPAP VASP JRK DEF8 ZMYND8 ZFAS1 MYO1A FASTKD5 PMAIP1 HAX1 NDUFA13 LOC100507250 MIR4426 NARS1 SYMPK
TRIO PTPN18 TMBIM4 TUT1 H2BC26 MINDY2 NBN RPS3 KDM5A COX6B1 MAN2C1 BSN PHF21A RAB18 ECH1 GRIN1 HDDC2 ATF3 RELL2 EDNRA GFUS NDUFA5 PFN2 DNM3 EIF3A
EIF4A2 TSNAX RAB43 GYS1 MEMO1 BEX1 DENND6B ANP32E ZNF138 CARD8 GPR6 LLPH SLC9A1 RPL22L1 UBA2 ENC1 SLC7A14 LOC728752 PIH1D1 SNORD31 ZNF394 POLR3C MRPL37 ANKRD33 LEMD2
HIF1A LOC652276 PFDN4 PODXL2 LOC647323 ANKRD13B LOC100131496 CFAP418 DPM3 ART4 CCT5 FANCM COL5A3 MAP1B JAG1 ANGPT2 SOCS3 TMEM79 TYW1B AP2A2 HNRNPM APMAP SIX6 PFKM CCT6A
PRDX6 H2BC21 MIR4803 TUBG2 SKP1 SREK1 INO80D DEPDC7 ZEB2 SPAG5 SLC6A17 KCNJ6 CNTNAP2 FDPS CETN4P PPP1R8 SEC11A YIPF2 ARL2-SNX15 CSTPP1 ZNF667 SKIC3 MIR3652 SNORD58C GANC
SNORA7A NRIP1 SLC35B2 TIMM44 HNRNPC LOC100131564 LOC100630918 ZNF830 DNAAF8 LINC00339 SPHK2 LOC100506023 LOC100289361 LOC646903 TSPAN7 PTPA MRPL48 TIMM17B PRKCE PSMA7 TNFRSF4 AMD1 PLCB1 MED23 TMEM63B
SLC25A44 HCRTR2 PTPN12 DCUN1D4 TAF10 YIPF3 ZNF768 IL11RA ZNF121 TRA2B SURF4 SERPINA3 TPP2 GNL3 CDC6 MIR3190 PLEKHM3 SEC14L5 SPC24 CMTR1 POT1 TSACC ACSL6 CASC3 GPHN
KATNBL1 KIF2A NDUFA7 ID3 MRPS7 LDB1 PRG3 PURB ALDH7A1 SWI5 TMEM205 CDK15 DDX49 PPIH UBLCP1 CEP350 CCT6A2P LRRC37A3 PHYHIPL TMEM97 ANKRD40 CNPPD1 SNTB2 DDX25 SFXN4
RPS12 AAR2 MPDU1 FTSJ3 SLC68A1 SNRPD3 SRD5A1 ZNF496 CAPZA1 MMAA ARV1 RPSA CMC4 CARD8-AS1 MAPKAPK5 OTUD7B HNF1A MRPL53 NUP42 CRK DDX11 FAF1 SAP30 TAGAP UBE2V1
MIR7-2 HEXIM2 NR2C2AP DISP3 CTTNBP2NL MRPL20 SNORD44 DDX3X PKM C6orf62 SIRT5 RAI14 POLR2I DDX47 ERCC6L2-AS1 NOA1 CYB5D2 ARAP3 RBX1 PHLPP1 CCNL1 MRPL40 CELSR3 TTI1 BLOC1S2
TXNDC17 H1-0 BZW1 ARK2N MIR1204 SLC66A1 SCAF8 MAP2K3 APRT TMSB10 ETV4 INA ANAPC13 AAK1 GNG12 CHRAC1 TNNI3 STOML1 RIOK1 AZI2 FABP5P3 EIF4E2 TBC1D32 PCBP1-AS1 LINC01547
RPL29 UBE2D3 LMAN2 ARHGAP5-AS1 NUFIP2 CHERP TBC1D20 RPL10A BCHE MST1 ITCH SMYD4 NBPF15 BSN-DT ARHGAP5 SPPL2B SCHIP1 NEUROD4 TESMIN TBX3 ALDH9A1 ASAP1 BTBD17 RPL23A VPS37A
MCM4 SNHG20 NIF3L1 NAT9 H2AX LNP1 ADIPOR2 FBXO11 ETFB SYP UBQLN1 RRM1 CYP4F35P MIR1538 APLN MIR27A CHCHD7 SCO2 SERPINC1 DCTN6 LOC648987 STK17A KRCC1 SOCS2 AGPAT4
ZNF688 DTWD1 UNC80 TPM4 PPP3R1 HMG20A IFIT1B FGD6 AHCTF1 MLXIP NAT8B CHD9 EGFEM1P SLC50A1 PLAT DIMT1 DZANK1 ZNFX1 WDR55 ABHD2 TAF15 KIAA0586 EHD1 POLR3F H2BC5
PSPH MAPK7 PDCD2 CLRN1-AS1 SCN8A MRPL58 OR1E2 LOC100288181 HBQ1 KCNH4 HIBADH NUP155 RAD51D ENO1-AS1 SHE ZNF655 ACTG1 ZFY OR2Z1 WEE1 COLGALT2 ADO MIR184 ADRM1 MAP3K4
POLR1A H2BC8 CTHRC1 RBM12B RIMKLA RPL24 SEZ6L2 MFAP1 MIR199B HIRA EEF1G CCDC88A CEP76 MIR3175 AURKAIP1 ARL14EP CSRP3 DRG1 GYPC SNORD49B MIR1245A SMIM26 SNRPB LOC284023 ELMOD1
CCDC138 SLC25A46 DDX59 WASHC2A SRSF6 HJURP HBA2 SINHCAF NSFL1C PAXBP1 PI4K2A QSOX2 GTF2B COL5A2 LONP2 RBM27 SNHG15 HDGF SESN2 ADCK5 METAP2 FAM13C C2CD4C SLC66A2 GMPPA
MTERF3 CCDC85B FBXW8 DDX54 ARPC5L C6orf52 CDC40 PCSK1N OSBPL8 FLNB KLHL42 GART CNTN2 PPIB MIR3648-1 GTF2H3 NDUFS4 IFNGR2 GLDC PDZD2 NTMT1 JAK3 RBM39 TATDN3 NME7
C8orf44-SGK3 PTPRT TRMT61A VCPIP1 UGGT1 SDF2 RNF13 PTP4A1 PGM2L1 PANX3 PSMG3 STAT1 PPCDC RHOBTB2 HSF2BP PRRC1 GABPB1 MGME1 CITED2 GRN BAD STAT3 CREBL2 PIGC ADGRF3
RIBC1 DEGS1 THAP7 ATF1 PARPBP ATP5PB VPS33B ADARB2-AS1 MRTO4 DUSP4 ZNF623 AMZ2 VPS26A TIMM8B PLEKHG2 KCNS2 C11orf71 GHSR CYB5R5 ZNF256 RAB4A TMEM131L UBL5 SRRD NUDT3
SRRM3 ST8SIA3 SPEN-AS1 EXOSC4 RAE1 BANF1 COA4 ADCY6 SCN3B ILK WDR91 LEPROTL1 RIMS2 KEAP1 TAF12 FAM133B NRARP SEC14L1 APAF1 ALG10B LOC286059 ACLY ZNF638 ZNF182 ATP5MF
FLJ33534 MSL2 ZNF3 CDCA2 ATP5MG PILRB GTPBP4 FBXL15 MDH1B TMEM170B PADI4 TEDC2 NFASC MEIS1 DNAJB6 PNMA2 SRRM1 MIR3913-1 SNU13 SPAG7 NFIA ZNF572 TFRC LIMK2 RUVBL1
PLAGL2 ZNF251 CRMP1 TAF5 IKBKG TBCE PCMT1 GDAP1L1 RAB11FIP4 SOD1 CRYZ LRFN3 RELB ECSIT ACAD10 PDSS2 SLC25A40 AAMDC AP1G1 FBXL19-AS1 ABTB2 KCNK3 MRPS33 TNPO3 NECAB3
ARR3 SH2B3 ZNF267 RAP2B MIDN CLK2 NOCT CPNE1 DHX8 NSRP1 HSPE1 SNORD42B FOXA3 GUCD1 PRKAR2B LANCL2 RPUSD2 IGF2R ATP1A3 SNORD50B ZNF629 ZDHHC6 PPT1 CAMK2N2 LRPAP1
NUDT12 GOSR1 PGRMC2 NABP1 U2SURP SF3B1 PPIL3 STK40 LOC100505549 TMEM50B EVI5L SLC30A7 ZBTB6 YWHAE USP22 ZNF2 UQCC1 PBX1 CD38 ADSL TMEM179 ADPRS SNRPE LDHB TSC22D4
HNRNPUL1 TMA7 CRLS1 KDELR3 TPRN LOC100507346 CAD KRABD5 PGS1 CCDC121 MAPKAPK5-AS1 PRP4K RFC1 ZHX1-C8orf76 NR1H3 CASKIN2 SCARNA17 GRM4 OOEP GUCY1A2 ALDOC SNORA57 ATP6V1H GABRR1 SLC38A6
EPHX1 APOLD1 OSBPL7 RHBDD3 TRIM44 ZNF789 NDUFB1 MACROD1 RPL11 SEZ6L STN1 METTL2B MIR423 ETS2 RFX4 GOLGA7B RESF1 PLEC ZNF75A KIAA0753 ZNF718 XKR7 TOP3A ALDH16A1 APH1A
GPR26 SEPHS1 NOP56 SNORD96A ADPRM CLN8 LRP8 FOXN4 NLRP6 CLHC1 CD300LG EIF2A SPRY1 LOC100240734 LINC00273 SYN1 PYY2 PLD2 LIN7C SLC25A51 CFAP20 HFM1 SPRED3 SLC37A2 RNF216P1
YTHDC1 GSS TMEM256 SLC5A6 GRIN3A INSM2 PI15 ALKBH6 MIR130B ELAVL3 RPL22 FJX1 PSMD14 NSMCE1 SAFB2 POFUT3 PUS1 NDUFAF3 CDC14B POR CEBPZ HCN3 MRPL41 TM2D3 PKP1
EIF2B5 KLLN VMP1 DBI CABP1 SLC39A3 STK3 LHX1 PALB2 DIP2A RPRD2 RPL6 LAPTM4B KRR1 RPL5 YAP1 AVEN UTP11 VTN HBA1 WDR36 DHPS TDG SLC4A1AP PEBP1
NMD3 BRINP1 NDUFA12 NR1H2 HSF1 BORCS5 VEZF1 OAF ARHGEF1 PCDH1 MIR124-2 CYP4F29P EED EMC6 RNF4 CDH22 PEPD GPBP1L1 TERF2IP PBX3 TRUB1 MRPS16 CPNE4 ZNF579 ZC3H10
C1D INKA2 SYT5 MCCC2 ZNF778 SLC17A6 APPBP2 CNOT7 CCT4 BET1L FUBP3 NMS SUPT7L FMN2 SDHD NOP58 SNTG1 ZNF843 SEH1L ADAM10 NKAPP1 ADAR RPL27A SARAF SFT2D3
ZNF226 CRIPT CLK1 RTBDN PRR14L SRBD1 LIMA1 HMBS SNORD43 SP6 CAPN6 RPL32 ST3GAL1 FURIN CSKMT PSME3 STKLD1 RINT1 ABCA15P RAC2 ZNF841 FSAF1 THOP1 ELP5 ZNF687
COMMD2 FCRLB PACRG ITGB3BP TIGD7 WDR77 C2CD5 PIGL NDEL1 FAM161B LY6S-AS1 PDE1B ZNF335 CADPS NOXA1 NFKBIL1 WAC SEPTIN11 CTH RPL38 KIF22 GUSB BMPR2 TWF1 USP53
SVOP MIR4674 ZSWIM7 PRMT8 ZCCHC8 HACD2 MDM2 MIR4522 AFG3L2 LSM14A RAB28 LINGO1 PRKAR1A URB1 UBE2G2 ZCCHC2 LAYN NEURL2 EBF1 TAF1A DUT PBRM1 DLAT ADAM28 SMAP2
HASPIN TBC1D12 TMBIM6 TLE1 NFE2L2 ABL1 FAM234B PCGF2 ERI2 PCF11 RNF19B RPS10 SNORD77 SNORA9 AFG2B MED22 SPRY4 CDH4 CDKN2D MIR1257 TMEM181 PLEKHA8P1 NUDCD2 RMND1 MUM1
GBA1LP SLC30A1 SPCS2 FITM2 FAM162A SMG9 RPS4X IER2 EPHA3 MTCH1 DENND1A DKK3 TTC41P FASTKD2 TSEN15 PNPT1 GASK1B MRPL18 RAB34 CADM1 ZNF384 CHKB CRY2 CPZ ZFYVE19
MIR1284 ZC3H4 LOC100507501 RETSAT RUSC2 EIF3F SEMA6A ATP6V1C1 CUTC AGBL5 PSMD9 PRMT3 KAT7 ZNF706 RWDD1 DDX19A OR1E1 CD2AP ARSK RAB30 SLC25A6 NRAS MIR1292 VSIG10L NFYA
LOC388942 NOAZFP BAG2 TPX2 SETD5 DMTF1 SP4 RNF44 SRRM4 PIKFYVE ABCA17P HTR5A AIMP2 MBLAC1 SEPTIN2 ZDHHC17 FBXO30 CS MTERF4 MIR3651 CFAP97D1 P3H3 FAM227B UVSSA ALK
REXO1 FMR1 MIR133B SNRNP200 CDKAL1 CCDC159 WDR41 TOR1AIP1 VEZT SNRPB2 MRPS23 B9D1 TMEM132E ATP5PO LRP6 NBPF1 PRKAR1B FGF12 MIR1281 NPC1 CARF GABPA KCTD2 TRAF7 LRRC75B
BAZ1B MIR1908 PAGR1 TRAPPC8 COG4 TK1 TBC1D15 DANCR FCHO2 LINC01011 STX12 TEX10 SH2B1 SNORA84 RBM14-RBM4 MFSD11 MIR4727 PCDHGC3 KITLG TMEM39A ZZZ3 SH3TC1 QTRT1 EXT1 CD58
LRRC49 WLS PXT1 GORASP1 FDXR TATDN1 UAP1 HAUS7 BAG4 NT5E GNAL ABHD5 RYR1 NFE2L1 TARS2 IZUMO4 METRN MRPL30 IER3IP1 CNDP2 SOD2 PCYOX1 CARMN TMEM198 RAB37
MIS12 IFITM2 ZSCAN29 TRAF6 TMTC1 EIF2AK3 ATXN1 CAPNS1 ARHGAP11A OGT PRR14 POLI CDC16 PITPNC1 RPL8 EIF2AK2 SELENBP1 ZNF195 NETO1 LOC440700 KCNK12 FAM24B CPNE8 TSR2 LOC284632
SGSM3 ZSCAN9 PCDHA8 SCNM1 MIR663A F2RL1 ZNF777 SLC38A12 HEBP1 RSL24D1 NDUFC2-KCTD14 SETDB1 MTIF2 HACE1 UBE3A DNAJA1 NAP1L1 SMARCE1 CAGE1 CLTC MIR129-2 NSUN6 TCF12 TJAP1 CBX1
ATG4C TOP6BL LAPTM4A SLC35F5 FXR2 CIT INSRR GNPTG C11orf68 TBL1XR1 FIRRM TM9SF4 ZNF205 SCN1A HNRNPK N4BP2 IMMP1L RNF121 MTMR2 MT1DP STT3A GSK3A CLRN1 C1QBP SNHG32
AEBP2 L1CAM MED26 KCNB1 FAM149B1 AGGF1 MPLKIP LAMB3 TIMM22 ATP5F1E DDX41 CCDC51 SLC7A1 MRPS2 MIR4470 TPD52L2 ALG10 MTF2 SRSF2 ELOVL5 MTMR14 AASDH SAP30L CTSA RPL30
PNPLA7 EIF3G MYRIP ZNF227 ITFG1 AVL9 BOD1 TMEM229A DUSP6 TRIAP1 GLRX2 KRT86 PREP SUPT5H TNFRSF14 EIF2S1 PKIG SSBP1 ZNF787 TMA16 NEDD4 HMGA1 BICDL1 SST SS18L1
GCAT MIR3191 GPR176 EXTL3 SCARNA16 PACRGL ATG2A NUP214 XRRA1 APBB1 LDHAL6A PARN MCM8 CCDC134 FLNC RPF2 P2RX5-TAX1BP3 ZNF148 PCDHGA4 LMBR1L RPH3A C12orf57 PEX12 MOSPD1 ZBTB26
LZIC WIPI2 FASTK BOP1 EPG5 POGZ SNORD58B CXCL8 TRIM33 UBE2Q1 LRP3 TNFRSF1A GPR19 XBP1 GGN MXRA8 ZNF566 PVT1 TMEM151B ZFP36L2 ZNF585A EPHB3 CDC42EP3 ZNF644 IQSEC3
ISCU VSX1 PRDX5 B3GNT8 SNORA17B PEX5L CCNYL1 SMAD5 LGALS1 PLA2G4C PCLO SNORD12C TRIM9 REPS1 CPNE9 ZSWIM4 ECD C5orf15 ANAPC15 POGLUT3 KLHL27 FTL IL6ST TAOK3 SNORD95
ATPSCKMT PINX1 MRPL16 SLED1 ENOPH1 LARS2 RICTOR SLC35A5 MIR4521 CDK5R2 EXOSC10 BRMS1 FAM78B INTS15 RALYL IFT56 GADD45A MAZ SLC8B1 MIR663B FOXP2 TLCD3B SNORD110 DNAJC25-GNG10 MEFV
VPS37D COPS2 MIR1915 NNMT PRMT6 FERD3L H4C8 IER5L SFPQ ZCWPW1 LOC100506083 PHAX ARSI TXNL4A SNORD22 TIMELESS NDUFAF1 MRPL1 POLH MSANTD2 WASH2P GULP1 SLC20A2 SMC5 GDAP1
SLC6A15 SYNDIG1L SKIC8 VIP GEMIN7 ZFAND5 DDX42 NTSR2 ATP6V0A1 BABAM2 DCLRE1B CAND1 ZKSCAN2 IDH3G CCDC9 ACP2 IARS1 PHACTR4 KRT33A PTPRN2 DUSP3 CHRNB2 TPK1 SNORD25 DBF4
SLC44A1 SNORD58A KDM3A ZNF367 PHF14 ARL4C TMEM135 PSMA1 SDSL SLC5A1 MIX23 LOC440600 HDAC7 TLE4 CIRBP GANAB MMADHC NGRN PSMD13 PSMD6 TXNRD1 TNFSF15 POPDC3 FAM3C RNF216
ECSCR MIR132 PCBP1 TAF4 ROBO3 GORAB MLLT11 SEMA6C PDS5B UNC5B EXOSC8 DCAF13 RAC1 LAMTOR3 ZHX1 RBM25 TCF7L2 SNORD68 AMOTL1 CCDC50 DDI1 LOH12CR2 AARS2 UTP25 MIR1282
TRMT6 HBP1 MEIG1 CAPRIN1 CDC50A TNFRSF10D IL9 TNR CSTF3 NUP107 GADD45B ORAI1 H6PD FBXL9P RABL6 PSMB10 CYB561 MT2A TAF3 ITPR1 THAP9 FNTA ADCYAP1 TUBB4B SIPA1
DNAAF5 RCOR2 CCDC7 MAP2K1 IPO7 ZSWIM1 GTF3C2 PRIM2 MRPL17 SKA2 CHMP1B TTC9C TIMM13 ATP5MF-PTCD1 MIR1208 CIRBP-AS1 PWP1 PLK1 SERTAD1 EPM2AIP1 ZNF408 SCML1 RPS29 UBAP2L LGALS9
CHST14 NAA15 GNPDA2 HYCC1 NOTCH1 SBF2 SNUPN WT1 EFNB1 FBXL16 EGR4 CLEC10A SPAG4 ELP4 HMMR PARP6 RPS16 LAMB1 SDF4 TMEM237 TXNIP CACNA1B LOC100287015 MEPCE EXOC3
ZDHHC22 SRA1 GADD45GIP1 C12orf60 DYNLRB1 RBM12B-AS1 RTL8B NDUFB7 VAMP4 CARD10 MTG2 RPL9 PEX7 HGSNAT LMNA SMCR8 AKAP12 RND3 PITHD1 UEVLD EIF3D LINC00485 LUC7L3 DLG2 WTAP
CD68 SNRNP48 SMARCC2 CDK11A MYBBP1A ZEB2-AS1 TMEM41A EIF1AD NSMCE4A CNTNAP5 UBE2W TPI1P2 CLN6 USPL1 BTG1 CSRNP2 CDKN2A CCDC89 PTAR1 C11orf58 ZNF7 WDR74 PDE3B ARL6IP1 PIMREG
TMEM14B LRRN4CL RAB6A TSEN54 ELMOD3 TRIM52 HSPA4 CYB561A3 PDIK1L XTBD1 CYP26A1 FBXO4 PPP1R21 MORC2-AS1 FAM89A CCDC92 UBE2V2 H2AC20 KDELR2 MYLK-AS1 ANAPC10 FBXO5 MTTP FAM117B RCC1
CNKSR3 ELP2 RAP1B MIR425 ANK1 SPIDR TRMT1 ZNF506 ANKRD37 DCTN5 RBM33 ZIC1 ZNF271P RPH3AL PSMC2 SLC1A3 ZBTB45 MRPS11 CCDC59 ZC3H6 ARID4B HCN1 CZIB PANK1 ARHGAP19
RARS1 DENND3 PRPSAP2 ANKRD13C PHTF2 GLIPR1L2 GPR3 PTCD3 ERCC6L2 GNAO1-AS1 PTK2B YWHAG MAF MIR4678 LOC100133315 C8orf33 RDX DPH2 CLCC1 ALMS1 PKP2 MRPL46 SAMD14 GAPDH KIF20B

Gene set: REST_PFSK-1_hg19_3
